ZNF646 (zinc finger protein 646)
Homo sapiens, DoRothEA, low-confidence levels D and E

Confidence scale: A (highest, curated) to E (lowest, predicted from motifs or co-expression)

Confidence E, positive mode of regulation (426):
ABCC10, ACIN1, AKT1S1, ALG12, ALKBH4, AMBRA1, ANKRD52, AP5B1, AP5S1, AP5Z1, APBA3, APEX2, ARFGAP2, ARHGAP27, ARHGEF11, ARHGEF18, ARID1A, ARMC5, ARMC7, ASB1, ASTE1, ATF6B, ATG9A, ATP13A1, ATXN7L3,
AVIL, B9D2, BAG6, BAHD1, BAP1, BAZ2A, BCDIN3D, BLOC1S3, BRAP, BRD1, BRD2, BRF2, BRPF1, C15orf40, C19orf25, C2CD2L, C2CD3, C6orf47, C6orf62, CACTIN, CAD, CAMTA2, CANT1, CCDC127, CCDC137,
CCDC142, CCDC71, CCDC97, CCNF, CD180, CDAN1, CENPBD1P, CEP250, CEP76, CEP85, CHD8, CHERP, CHTF8, CLCN7, CLK2, CLN3, COG8, COMMD5, CPSF7, CREBBP, CRNKL1, CSTF1, CTDP1, CTDSP2, CTNS,
CYB561A3, CYB561D1, CYBC1, CYREN, DAXX, DBR1, DCAF4, DCAF7, DDX23, DEF8, DGCR8, DHX16, DHX8, DIDO1, DNAL4, DOK1, DPF2, DPP9, EDC3, EDC4, EDEM2, EHMT1, EIF1AD, ELMOD3, EP300,
EXTL3, EYA3, FADD, FAM193A, FAM222B, FAM32A, FANCF, FBH1, FBRS, FBXL18, FBXL19, FBXL8, FBXO41, FBXO46, FGD2, FIZ1, FKBP15, FLOT2, FRAT1, FTSJ3, GALNS, GCC1, GCN1, GEMIN4, GEMIN6,
GGA1, GGA3, GIGYF1, GMIP, GPANK1, GPATCH3, GPN2, GTF2F1, HARBI1, HECTD3, HELZ2, HIF1AN, HINFP, HOMEZ, HPS1, HPS6, HTT, IBA57, INTS5, IP6K1, ISG20L2, JADE2, JRK, KAT14, KATNIP,
KCTD21, KCTD5, KDM4A, KDM4B, KEAP1, KHNYN, KIAA0319L, KLHL12, KLHL17, KLHL36, KMT2B, KMT2D, LHX4, LRRC14, LRWD1, LSM14B, LTO1, MADD, MAML1, MAP2K7, MAP3K3, MARK2, MAVS, MBD1, MBD6,
MCM3AP, MCM7, MCOLN1, MED18, MED26, MEN1, MEPCE, METTL13, METTL25B, MGRN1, MINDY1, MOB3A, MOCS3, MON1B, MRM1, MRPS2, MTERF1, MTG2, MTHFSD, MTO1, MTX1, NAGPA, NAIF1, NATD1, NCAPD2,
NCOA5, NDOR1, NELFB, NEURL4, NFRKB, NME6, NMT1, NOP9, NOSIP, NSUN5, NUP214, NUP62, OGFOD2, PARS2, PATZ1, PCGF1, PCNX3, PES1, PGBD2, PGBD4, PGS1, PHAF1, PHKA2, PHRF1, PIGO,
PINK1, PKD1, PLEKHM1, PLK1, PNPLA6, POLDIP3, POLE, POLG, PPM1F, PPP6R1, PRDM4, PRPF6, PRR12, PRR14L, PRRC2A, PRSS36, PTPN18, PTPN23, PYGO2, RAB35, RAE1, RAVER1, RBM23, RER1, RETREG2,
RETREG3, REXO1, REXO4, RHOF, RNF31, RNF34, RNF40, RNF44, RPAP1, RPP38, RPUSD1, RTL10, SART3, SCAF1, SCAP, SEC24C, SETD1A, SETD1B, SETDB1, SH2B1, SH3BP5L, SIRT7, SLC12A9, SLC29A3, SLC35E2A,
SLC38A7, SLC5A6, SLC7A6OS, SMCR8, SMG7, SMG8, SMUG1, SNRNP35, SNX11, SNX15, SOCS7, SOFU1, SP1, SPATA2, SPHK2, SPNS1, SPOUT1, SRCAP, STAT2, SUGP1, SYMPK, SYVN1, SZT2, TADA2B, TAF8,
TAOK2, TARBP2, TARS2, TBC1D13, TBCC, TECPR2, TEKTIP1, TEPSIN, TEX261, TFAP4, TFIP11, TIGD5, TIMM29, TIPE2, TIRAP, TJAP1, TMCO6, TMEM101, TMEM115, TMEM127, TMEM250, TMEM79, TMUB2, TNRC18, TOR2A,
TPRN, TRADD, TRAFD1, TRIM11, TRIM35, TRIM41, TRIM56, TRIM65, TRMT44, TSSK6, TTC9C, TTI2, TYSND1, UBE2J2, UBE2O, UBE2Q1, UBE3B, UBN1, UNKL, UPF1, USP19, VMA12, VPS11, VPS16, VPS26C,
VPS33A, VRK3, WASF2, WDCP, WDR24, WDR5, WDR53, WDR5B, WDR81, WDR83, WDTC1, WIPF2, WRAP53, XKR8, XPC, YIPF3, ZBTB3, ZBTB39, ZBTB40, ZBTB45, ZC3H10, ZC3H18, ZC3H4, ZC3H7B, ZDHHC7,
ZFP41, ZFYVE1, ZFYVE26, ZKSCAN4, ZNF142, ZNF174, ZNF2, ZNF200, ZNF202, ZNF212, ZNF213, ZNF225, ZNF263, ZNF282, ZNF317, ZNF319, ZNF324B, ZNF384, ZNF408, ZNF425, ZNF473, ZNF500, ZNF526, ZNF557, ZNF574,
ZNF592, ZNF619, ZNF623, ZNF668, ZNF687, ZNF689, ZNF696, ZNF701, ZNF707, ZNF740, ZNF746, ZNF764, ZNF786, ZNF79, ZNF813, ZNF830, ZNF835, ZNF845, ZSCAN20, ZSCAN22, ZSCAN25, ZSCAN29, ZSWIM1, ZSWIM3, ZSWIM8,
ZXDC
